Gene set: MP:0001906 increased dopamine level
Species: Mus musculus
Database: Enrichr library MGI Mammalian Phenotype 2017
Set type: genes associated with a phenotype

Genes (29):
Adh7, Cd81, Chrm1, Comt, Dbh, Drd4, En1, Foxp2, Fyn, Grm2, Gstm5, Hdc, Htr1a, Lpar1, Fez1, Maf1, Maoa, Oprl1, Park7, Pla2g4a, Pomc, Prkn, Ptger1, Sh3kbp1, Slc6a2,
Slc6a3, Taar1, Ube3a, Vav3
